Organism: Xenopus tropicalis
Source: Alliance of Genome Resources disease annotations
Evidence codes: IEA electronic annotation

Associated genes (1):
- spast (spastin): implicated via orthology, IEA based on SPAST (Hsa), Spast (Mmu), spas (Dme)

Disease: hereditary spastic paraplegia 4
A hereditary spastic paraplegia that is characterized by slowly progressive muscle weakness and spasticity and has material basis in mutation in the SPAST gene on chromosome 2p22.
Identifier: DOID:0110792
Synonyms: autosomal dominant spastic paraplegia 4; autosomal dominant spastic paraplegia type 4; familial spastic paraplegia autosomal dominant 2; FSP2; spastic paraplegia 4; spastic paraplegia type 4
Parent terms: is a autosomal dominant disease; is a hereditary spastic paraplegia
